GAD Gene-Disease Associations
Organism: Homo sapiens
Source: Harmonizome
Gene-disease associations curated from genetic association studies

GSTP1, XRCC1 (hepatitis b-related hepatocellular carcinoma; disease cluster belonging to disease group cancer (Genetic Association Database))
GCLC, MTHFR, OLR1, PON1 (apoplexy; constriction, pathologic; stroke; disease cluster belonging to disease group cardiovascular (Genetic Association Database))
MBL2 (community-acquired infections; pneumonia, bacterial; pneumonia, viral; disease cluster belonging to disease group infection (Genetic Association Database))
CYP2A6 (iron stores; disease cluster belonging to disease group other (Genetic Association Database))
APOE (apoplexy; brain ischemia; intracranial hemorrhages; stroke; subarachnoid hemorrhage; disease cluster belonging to disease group cardiovascular (Genetic Association Database))
APOE (aortic valve stenosis; calcinosis; diabetes mellitus; hyperlipidemias; hypertension; mitral valve stenosis; disease cluster belonging to disease group cardiovascular (Genetic Association Database))
ADRB3 (intrauterine growth; obesity; insulin resistance; disease cluster belonging to disease group reproduction (Genetic Association Database))
IL6 (cardiovascular diseases; postoperative complications; disease cluster belonging to disease group cardiovascular (Genetic Association Database))
DRD2 (elevated blood pressure and personality disorders; disease cluster belonging to disease group other (Genetic Association Database))
HSPA1B (shock, septic)
ABCB1, ACE, AGT, AGTR2, NOS3 (renal function; disease cluster belonging to disease group other (Genetic Association Database))
VDR (hepatitis b virus infection; disease cluster belonging to disease group infection (Genetic Association Database))
FLG (skin condition; disease cluster belonging to disease group unknown (Genetic Association Database))
ATG16L1, IRGM (crohn disease; crohn's disease; granuloma; inflammatory bowel disease, nos; inflammatory bowel diseases; disease cluster belonging to disease group immune (Genetic Association Database))
IFNL3 (hepatitis c; hepatitis c, chronic; icterus; jaundice; disease cluster belonging to disease group infection (Genetic Association Database))
AURKA (breast neoplasms; colonic neoplasms; esophageal neoplasms; lung neoplasms; prostatic neoplasms; skin neoplasms; disease cluster belonging to disease group cancer (Genetic Association Database))
MCPH1 (mental retardation; microcephaly; disease cluster belonging to disease group developmental (Genetic Association Database))
CD38, LRP4 (chronic lymphocytic leukemia; leukemia, lymphocytic, chronic, b-cell; lymphoma; syndrome; disease cluster belonging to disease group cancer (Genetic Association Database))
GSDMB, IL33R (asthma; hypersensitivity; occupational diseases; disease cluster belonging to disease group immune (Genetic Association Database))
APOB, APOE, LPL (atherosclerosis; coronary artery disease; diabetes mellitus type ii; diabetes mellitus, type 2; diabetic angiopathies; fam hyperbetalipoproteinaemia; hyperlipoproteinemia type ii; hypertriglyceridemia; disease cluster belonging to disease group cardiovascular (Genetic Association Database))
APOA5 (diabetes mellitus, type 2; hyperlipoproteinemia type i; hypertriglyceridemia; disease cluster belonging to disease group metabolic (Genetic Association Database))
WAS (x-linked thrombocytopenia; disease cluster belonging to disease group other (Genetic Association Database))
GSTM1, GSTP1, GSTT1 (esophageal and gastric cardia cancer; disease cluster belonging to disease group cancer (Genetic Association Database))
ABCG2, UGT1A1 (carcinoma, non-small-cell lung; colorectal neoplasms; genitourinary neoplasms; lung neoplasms; neoplasm of lung ; neutropenia; urogenital neoplasms; disease cluster belonging to disease group cancer (Genetic Association Database))
IL6 (diabetes complications; retinal artery occlusion; disease cluster belonging to disease group unknown (Genetic Association Database))
CYP2C9 (cytokines; tumor markers; disease cluster belonging to disease group immune (Genetic Association Database))
GSTM1, GSTP1, GSTT1, NAT2 (kidney neoplasms; Tumors or cancers of the KIDNEY. (Experimental Factor Ontology, EFO_0003865))
HLA-B (spondylitis)
TLR4 (systemic responsiveness to lipopolysaccharide; disease cluster belonging to disease group immune (Genetic Association Database))
CYP2E1, GSTM1, GSTT1, NAT2 (drug-induced liver injury; tuberculosis, pulmonary; disease cluster belonging to disease group unknown (Genetic Association Database))
